BOP1
Homo sapiens, Enrichr library huMAP

Set type: proteins that physically interact with the named protein or belong to its complex
Resource: http://proteincomplexes.org/

Genes (27):
EBNA1BP2 NOP53 RPL15 FTSJ3 DDX31 GTPBP4 RRS1 DDX27 MRTO4 DKC1 RBM28 PES1 RRP8 MYBBP1A LARP7 GNL3 DDX24 NSD2 RPL7L1 NOC3L RPS24 WDR12 RPF2 NOL12 REXO4
TENT4B ZC3HAV1
